Cell type: Neutrophil, Colon, Colon Cancer
Species: Mus musculus
Database: CellMarker 2.0
Cell Ontology: CL:0000670
Papers: Loss of H2R Signaling Disrupts Neutrophil Homeostasis and Promotes Inflammation-Associated Colonic Tumorigenesis in Mice. Cellular and molecular gastroenterology and hepatology 2021 (PMID 34781022)
Tissue: Colon
Condition: Colon Cancer

Marker genes (4):
- Itgam (integrin alpha M): experiment (PMID 34781022)
- Tlr4 (toll-like receptor 4): experiment (PMID 34781022)
- Cxcr2 (C-X-C motif chemokine receptor 2): experiment (PMID 34781022)
- Ly6g (lymphocyte antigen 6 family member G): experiment (PMID 34781022)
